microRNA set: fasciculation of motor neuron axon (GO:0097156)
Species: Mus musculus
Database: miEAA, GO Annotations indirect mature

microRNAs (20):
mmu-miR-872-5p, mmu-miR-27b-3p, mmu-miR-466m-3p, mmu-miR-181a-5p, mmu-miR-672-5p, mmu-miR-466l-5p, mmu-miR-466d-5p, mmu-miR-329-3p, mmu-miR-362-3p, mmu-miR-466i-5p, mmu-let-7b-5p, mmu-miR-149-5p, mmu-miR-466o-3p, mmu-miR-27a-3p, mmu-miR-466f-3p, mmu-miR-466k, mmu-miR-694, mmu-miR-30e-5p, mmu-miR-673-5p, mmu-miR-466i-3p
